Organism: Drosophila melanogaster
Source: FlyBase phenotype annotations (phenotypic class, or the anatomical structure affected)

Genes whose perturbation gives this phenotype (1):
- Gli (Gliotactin): Gli<J29Δ7b> PMID:7539719; Gli<AE2Δ4b> PMID:7539719; Gli<AE2Δ45> PMID:7539719; 1 more

Phenotype: peripheral glial cell 4 of SNc
Peripheral glial cell associated with the SNc (Goodman and Doe, 1993). It is located more distally than peripheral glial cell 1.
Identifier: FBbt:00001331
Synonyms: peripheral glial cell 4
Parent terms: is a embryonic/larval lateral glial cell; is a larval PNS glial cell; part of larval segmental nerve branch SNc of A1-7
